Organism: Mus musculus
Source: miEAA, miRBase Seed family mature

microRNAs (1):
- mmu-miR-302a-5p

microRNA set: CUUAAAC
